Organism: Homo sapiens
Source: Harmonizome dataset COSMIC Cell Line Gene Mutation Profiles (part 2 of 2)
Set type: cell line
Association: gene-cell line associations by mutation of gene in cell line
Measurement: gene mutation by data aggregation

Genes, continued:
ZNF341, DDX46, YY1AP1, CHN2, TPSD1, EMILIN1, PSPC1, OR4A15, TBC1D30, SLC6A2, UCP1, RORA, TRPM4, AASS, TDO2, PRKAG1, DOLK, CACNA1A, ZNF845, RPL32P3, HEATR5B, PRKCH, PAK6, THRB, CD248,
GLA, DIDO1, GALR2, C3, EIF3A, KLHL33, ST8SIA6, DHX36, LRIG1, OSCP1, DGKQ, KRTAP13-2, DTL, ADAMTSL5, NT5C1B, GBA1LP, CSPP1, GRIN2B, GHSR, HLA-DMA, CAMK1D, ITPRIPL2, VMA21, SLC35G5, ABCC4,
BMS1, NME4, RPL22, ZNF48, HSD17B2, TRAK2, ZNF768, RAB11FIP1, GTPBP4, MYO1D, MED1, ZNF789, HSPA4, NUDT16, CACNA1H, SIRPD, EHD1, SERPINB4, SLC52A2, IGDCC3, RSF1, HPDL, SALL1, BMP4, ZNF549,
ODAD1, HEYL, TRIM37, ZNF530, FCGRT, KRT15, ZZEF1, EXO5, FANCG, SETD1A, IKZF5, TRIM42, TSPYL6, SCN8A, REV1, SLFN5, DCAF13, HK3, WNT4, ZFYVE19, S100A7, ADRA2B, PALM3, ARRDC1, SARS2,
GLUD1, TTC38, MUC5AC, OXR1, CWF19L2, ZNF83, SOX11, TBC1D4, METTL1, SPAST, SCN10A, GOLGA3, TESK2, CD164, SPRED2, PKHD1L1, POLH, PIEZO2, ZFAND2B, URB1, PDE6B, CAMK2G, EIF4A1, ZBTB38, GALNT8,
DAZAP1, CACNG1, BRD1, NYNRIN, AGA, TANGO2, WDR55, SLC25A31, MEMO1, INMT, COLGALT2, ATXN2L, SCYL1, AGAP3, HOXD3, NUMA1, NDUFB3, GARIN3, TUBGCP3, RPS6KA5, ASRGL1, NCSTN, PLEKHB2, ENO4, DLX2,
GLDC, ZCWPW1, RBCK1, RCSD1, SLC27A5, MMP19, LPIN2, CILP, RGS22, DOCK7, ZNF385C, IVD, PLPPR1, MKS1, CEP170B, PLEKHA6, NOS3, DIP2B, IRAK4, KAT6A, RHOD, RBBP6, PLXNB3, SPPL2A, DNAH8,
FAM114A1, EMD, FRAS1, SERPINB6, MYLK, RNF166, SCN7A, LIMD2, RBM8A, CHSY1, MYO16, RUSC1, TULP4, GFOD2, COPZ1, PIM3, SMARCAL1, ELL, STX11, PHYHD1, LY86, ATP1A2, SIRT4, CORO7, ZNF521,
RANBP1, WWOX, CEP120, SAV1, RBM44, SORBS3, PROC, LRRK1, SULF1, FBLN7, MAGI3, SLC60A1, IQCJ, SGSH, FLYWCH1, DES, TENM1, TYR, AARS2, ACAN, APOBEC3G, RHOV, RCC1, CST6, TXNRD1,
ITGAL, SETBP1, ZNF423, ARHGEF19, STAP2, SCNM1, MFSD8, CD5, ZNF846, MAST4, TET2, NHSL1, TGM1, ECH1, PCDH1, PRSS33, MKRN2, TAF6, STK10, PATJ, FMO6P, CHKA, ITGAE, ABCC10, LZTS1,
FRMD4B, SLFN12, PWWP2B, ASPRV1, DYNC1H1, VPS13A, PSAP, SYNJ2, MST1, IKBKB, FBN3, KPRP, ASXL3, DIS3, RAET1L, SUSD4, JCAD, CACNA1E, KIF15, MFN1, SAP130, ZNF484, DNM3, FNDC1, PAX7,
RNLS, RYR3, JMJD7, ZNF407, OR1G1, ATP2B4, SLC3A1, NBEA, FZD7, RPTOR, ZNF689, GRIK1, FAM135A, LPP, ST13, GNMT, EIF3K, WIPI1, RXFP4, VPS13D, TTLL9, ZNF837, ADNP, IBTK, ZFHX2,
NUAK2, RERE, RAPGEF3, TMEM63A, TRPV1, MYOC, ANXA6, GRAMD4, GIMAP2, TMC3, CLPTM1, CDK11B, EYS, JMJD1C, TXNDC12, POFUT2, RAB36, CRNKL1, SLC25A30, SLC25A52, DNAH5, KDM2B, C1QTNF3, CCDC116, SVEP1,
PDPR, KRT8P11, H2BW1, LRP1B, COQ5, LEO1, PIP4P2, KLHL22, SYCP2L, TPI1, DEPDC5, UGT2B15, EPC2, OPTN, USP9X, NFKBIL1, PLEKHG3, GIGYF1, GUSB, MLLT10, DACT3, ZNF729, ADAMTS14, CYTH4, FHIP2B,
DHRS4L2, ANGPT4, CYB561, POMT1, SEC16A, RHPN2, TSLIG3C, SLC2A6, CNNM2, SLC25A37, MUC16, COL13A1, FAM221B, JARID2, LTBR, ZNF225, ZNF835, HORMAD2, CMIP, CYP8B1, GOLGA1, SYTL3, SYT4, ADGRB2, SEMA4A,
OR52R1, TECR, SMPDL3A, TACC2, RPS26, SMC5, MYOCD, KCNC4, RBM38, KRT24, USP20, SLC22A10, BTBD3, UTS2R, PIGS, KAT2B, AKNAD1, FILIP1, HLA-DQA1, SPATA19, KIF1A, NLRP10, SIAE, TUBB1, TNF,
FN3K, SLC7A6, DOCK9, PRSS12, LOC342541, CCNYL3, SPO11, HSD17B1, TSR1, SLC26A1, FITM1, CPNE2, EHD2, PLEKHB1, SSH3, CORO1B, MAP1B, ESRP2, AADACL2, MATR3, WIZ, HS3ST5, LPGAT1, RGS19, EFCAB6,
TCF7L2, ACTN2, STUB1, TRPC3, FUT1, MCM2, PRELID1, GNA13, PLEKHG1, ACVRL1, NFKBIA, PDE4A, TMC7, EHMT2, GADD45GIP1, MRTFA, TRIM62, LIFR, CRLF1, ENTREP3, SAP18, CELF5, HACD2, PTPRC, SRP72,
FDPS, AIFM2, GGA1, MAP2K2, ATP13A3, PVRIG, MTUS2, TECTA, LMNA, NCOA1, TMBIM6, WNK1, FBXO31, LGALS9C, ABCC8, TOMM20L, IL2RG, COL27A1, LRRC75A, ST3GAL2, TMEM101, KPNB1, SERTAD1, SLC9A8, CLEC4F,
ARRDC4, HLA-DQB2, TRIM28, LMAN1L, GRB10, HYAL2, TJAP1, MYOD1, BMP1, PNLDC1, CSTF2T, AGGF1, CEACAM1, FANCA, BCL7C, EPG5, LHX2, ALDH16A1, GNAI1, URB2, KDM6A, CELF4, PEX14, MTX1, CD86,
VEPH1, ABHD16A, MAD2L2, OR5AK2, PLXNA1, CCSER2, ADCK5, CLEC4A, STAM, TMEM147, NDUFB8, KNDC1, PCDHB2, PRKAR1B, KAT8, GSDMC, BLK, KMT2A, PDZD2, GLYR1, PPP3CC, KATNIP, MAG, PYGM, SNX9,
APOL3, ZFHX4, PRR19, PDCL, KRT80, CRB3, VPS13C, MPEG1, MTG1, ANKRD62, UBE2G2, ZNF516, ZP3, MAP4K2, OPLAH, EFL1, AKR1C4, ZNF175, BCOR, MVB12B, POTEF, FURIN, SLC9A4, RGS11, CAMTA2,
GOSR1, PROM1, ARRDC5, SERPIND1, RALGAPA1, ZMAT5, UFSP1, CDKL2, ABCC3, KRT7, TMC1, BLTP2, NDOR1, RNASEH2A, TIAL1, DEGS2, MYH3, ODAD2, TBC1D9B, XPNPEP3, IFIH1, ATP5PD, SCT, DYNC1I1, ACAD10,
GGPS1, CTRC, XYLB, NFASC, NCKAP5L, LILRA5, PPIL2, TERF2, HIVEP1, SIDT2, NVL, PANX2, ASTL, IFI35, CDH23, TAF1C, MYB, WFS1, REEP5, ITPR2, ZNF648, ROM1, CPLX1, ZNF354C, KIF2B,
TEAD2, GPATCH8, CTC1, VWA3B, ZNF683, MYBPC3, CX3CL1, MAN2B2, DCLK1, DDX39B, ZNF233, SPG7, RFT1, CCRL2, SCN5A, ARHGAP9, TERT, CDC42BPG, RNF167, PAPSS2, ZMIZ1, RASGEF1A, PDHA2, CNTRL, PIP5K1C,
ELMO1, AMIGO1, SENP7, ADM2, RAC3, NF1, LBR, GIT1, ZIM2, PARM1, KIFC1, BCL9, CHL1, WDR33, USP36, MKRN3, IL2RB, BRMS1, HNRNPR, RNF215, SPANXC, RAB37, JPH2, RIMBP2, ACTB,
LIPE, CYP26A1, SLITRK1, CRHBP, DIS3L, MICAL2, SON, TSPAN18, PCDHA1, PEF1, P2RX2, KIDINS220, PTX4, EFR3B, ALK, YLPM1, ABCG1, GLI2, DDX25, SHANK3, LCN9, ADGRE4P, VPS26B, CCDC74B, PSG5,
ULK1, NOTUM, ZNF649, VWA3A, CRKL, HDAC4, MBLAC1, IL12B, GLI1, UNKL, CHMP4A, TSSK6, MAK, TMEM217, SINHCAF, IFI27L1, RASIP1, SNX25, TPRA1, TEF, SPSB3, FOXN1, FXR2, RGS12, MFN2,
SLC13A1, PIGR, SRSF2, SIN3A, IL27RA, SLC35F3, ROGDI, FAM135B, SLC15A4, TANC1, RIN2, IQCN, ABCA2, PABPC4L, ADAM9, SP140, CRTAM, FBXW2, GTF3C1, UBN1, TRANK1, CDC14B, SHISA9, HKDC1, GRB2,
TBC1D22B, TLN2, NEB, RHOH, KCNJ10, CDH11, GABRB2, ZC3H12B, SATL1, COMT, CIITA, GADD45A, AARSD1, FBXW10B, LCA5L, ZNF324, LRRC37A2, NLRP12, CNN2, RARA, ZNF764, DNA2, AHNAK2, MARCKS, RGS14,
ADGRG6, PLEKHM1, L3MBTL3, PELP1, TAL1, ARMC6, NLRP5, OR51A7, LRFN5, NOD1, TLR9, SLIT2, BNC2, SHROOM3, USP28, CLIP3, PPP2CB, TSPAN10, NEMP1, PTPRF, HACL1, TXNRD3, CYP2W1, LUZP2, GCOM1,
STARD3, GNG5, ALPI, PHRF1, CDK15, ST6GALNAC6, STK11, KIAA1671, RIN1, LEMD2, TAF5L, TOR2A, PDS5A, POTEI, KCNA7, MPRIP, PCDHB3, IQGAP2, NCOA2, KLF6, ACRBP, LMAN2, HPCAL1, ZSCAN10, HJV,
BBC3, TSPAN11, CELSR3, PGM2L1, BCAS3, TRAPPC3L, IMMT, TBC1D10B, OPRPN, RAB6C, SNRNP200, SLC6A1, PCDHA13, MSLN, ZFTRAF1, SIGIRR, COL4A6, LRP1, LAMC1, PKHD1, CBLC, FBLN5, FOXG1, ICAM2, FBXO40,
REEP2, PSG1, SIGLEC8, ZNF300, MAMDC2, PHIP, ZNF579, ZNF672, RAD9B, PPP1R12B, SLC16A3, TSTD2, SERPINA4, CARMIL3, UBAP2, SYNGAP1, FTSJ3, DDX23, MKLN1, CALCOCO1, TRPA1, RNF43, PHAX, NUAK1, CENPF,
PRCP, RAB6A, TREML1, EEF1B2, KIF9, AP4M1, PLCH2, AEN, LAMC3, KEAP1, MYO9B, CEP63, IL16, HEATR4, ADAM19, HYAL1, TUBB3, COL9A3, API5, DSEL, CASP8AP2, TRAF1, DLST, PUS1, FRG2C,
CACNA1F, CCR3, ABCB6, PTPRO, WNT5A, P2RX7, METTL8, ARHGDIG, ICAM4, CCSER1, RGL2, PCDHGA12, MED20, SCARF2, ZNF76, SMPD3, CHRNE, SPAG6, GPR171, NLRC5, KMT2C, PML, PCBP1, PAN2, SPTB,
SLC26A7, HELZ2, CUEDC1, MTSS2, TNIP2, EPS15L1, GRHL2, POLR3GL, KCNH4, RNASEL, ZNF217, CTSG, NEK5, MAN2B1, TMEM164, INHBE, PMS2P1, NDRG1, CYP2D6, TNS4, SF1, CPOX, QARS, SYNPO2L, SPNS3,
DECR2, MDC1, TNPO2, ESYT2, GABARAPL2, TNFAIP6, GTPBP1, SOX12, PAMR1, MSI2, BCLAF1, GLUL, ATP5F1D, SIGLEC15, TUBD1, GON4L, CLDN11, CYP4Z1, VPS11, C1QTNF4, LAMB1, TCHP, CIT, ENTHD1, TNRC18,
ENTPD2, ARHGEF1, EBLN2, ITPK1, ESPNL, TMEM151A, TEX14, CNNM4, MS4A14, BCL11B, SEC24A, HECW2, ZNF451, TPCN2, APC2, GHITM, ADCY1, ZRANB3, ACSM2A, VPS45, NAXD, GCAT, PTDSS2, TMX4, PTPN23,
POFUT1, PNCK, SOX7, KLHL42, GPR139, DUSP5, PKN1, AMH, DUS1L, CIB1, CCDC158, ZBTB7A, PLA2G4D, KPNA6, DICER1, GTF3A, NACC2, GPKOW, SPART, VPREB3, LIN54, PTK7, SLC20A1, TP73, TMEM88,
TNK1, WSB2, CHD8, LRP11, HNRNPL, AFF2, CAPN1, WWC1, SCUBE1, TRIO, SARS1, DHTKD1, PXDNL, XKR4, AIF1, MYO19, PYGB, RXFP2, CACNG2, CNTNAP2, CCDC157, LPA, FCGBP, HCRTR1, ELOVL7,
PDIA5, CAVIN1, BLTP1, CACNA2D4, CACNA1B, TNFRSF8, SMAP2, CLP1, THAP1, WDR62, HTR4, EPB41L4B, SYNC, SREBF2, AGK, TOP3A, MROH7, FAM153B, FKBP8, RAB5B, PCDHGA4, NUDT7, IKZF1, TET1, POLR2B,
DMXL2, PKLR, ALAS1, CAPN5, LST1, PTGER2, FTMT, COL1A2, HHIPL1, NUDT6, ERCC3, GBF1, GPHN, MLLT6, DCTN4, ATAT1, BRWD3, VIL1, PPEF2, CYP19A1, WNK4, PRRT3, RBM5, SRC, PRRG3,
PYROXD2, HNRNPH1, ZBTB16, ZNF785, ASH1L, PAAF1, ARRDC2, DNAH9, PCDHGA1, DMTF1, STXBP5, COL6A2, RABEP2, LRRC8A, AMZ1, TMEM140, GRIA4, TMEM150C, ANO8, GPC2, EIF2AK3, HIF3A, JADE1, KHSRP, GET4,
THBS2, BEST2, ARHGAP27, CHTF18, MESD, AP4B1, TTC9C, GATAD2B, ALDH4A1, CELSR1, ACAT2, ITGB1, CCDC142, PRAG1, IGF2R, GSTP1, KLHDC9, OGG1, ZNF385A, REG3G, CLIP4, PLEKHM2, EPHA10, TXLNA, TBX18,
SCNN1D, ADGRA2, ARIH2, FLRT3, CELSR2, SRRM2, CENPE, HNF1A, STK26, AP1M1, MEX3D, F12, LPAR3, KCNV2, AGAP7P, FAM3C, TAS2R41, SDK1, MYO18B, ALOXE3, FAM13C, CHD9, IPO4, CENPT, ARIH1,
MIPOL1, NPTN, BCL11A, SHC4, SIGLEC12, MED15, MCMBP, KCNK4, CCNF, OR4A16, MMS19, ACSL6, KRT83, CEP164, CCR5, BAIAP3, TECRL, ZAP70, CD36, MDGA1, ZC3HAV1, EPHA2, MCM7, NPR1, ZNF414,
NACA, EZH2, ARHGDIA, MED29, HSPG2, FKTN, CCDC89, NFKB2, CNTN4, LNPK, LLGL1, FAM133A, NAIF1, DPH7, PPRC1, MYL10, SMAD3, ACO2, MYH13, SPRR3, SPEN, ASAH2, OPTC, SPEG, CHERP,
EPB42, KIAA0586, OR51I2, OTUB1, CDH12, ZFHX3, IFITM1, CTU2, SURF6, IGSF9B, CLPB, WDR91, TRPV3, SLC9C1, NEK7, LMTK1, MAP4K1, PGS1, IL3, RRP8, ARHGEF17, ADGRG3, KRT23, TCF25, TUBA3E,
BEND4, B4GALNT3, PIGQ, CYP2C18, HTR1A, NDUFA13, CYP2C8, STRC, FBXW5, ZNF280D, ZFAND1, FASLG, SDF4, SACK1A, MIIP, PCSK2, RAMP2, SPRY4, IGLON5, NHLRC4, GOLGA4, PRPF18, SLC52A1, PSMB4, IKZF4,
HIC1, SLC67A2, RPS23, SLC4A8, CMTM8, ZEB2, CUL7, RSL24D1, FES, SLC11A1, DNAJB13, CCDC30, ARPC1A, ZNF646, CHRM4, SEC14L4, PTPA, ARHGAP33, ADAMTS16, SALL3, LTBP3, P4HTM, SLC28A3, HOXB5, KLF7,
SSTR5, TTC24, TBX22, XPO7, SLC6A8, GSE1, DZIP1, P2RY11, STARD7, ATP8B2, BCL6B, SLC39A5, NALF1, CA14, DNAH10, TRPS1, GPAA1, DSP, ADAD2, SEPHS2, SNAI2, ZNF326, RALGAPA2, DIP2A, PLEKHH1,
TMPRSS3, CHMP2A, USP8, GIPR, CXCL16, VPS28, CELF2, CYP4F2, EPB41L4A, MED13, SERINC2, LDLRAD3, GDF15, BTN1A1, LRRC1, EIF3H, OR4F5, CMTR2, CD2AP, PDXDC1, ABCB9, RDX, FYCO1, DISP1, RREB1,
GEMIN5, SNTB1, CUBN, MYL6B, TPX2, RNF126, RASGRF2, SEZ6L2, NEUROD1, MUC5B, MYH2, ARHGEF40, PHC1, LAT, MAP3K20, SETDB1, PMM1, PIGZ, ADAM23, IQCC, MYH6, PTGES3L-AARSD1, PTPRN, EDEM2, EXOC7,
NEUROG1, HHAT, RHOG, PCMTD1, CSNK1A1, RAB40C, PLA2G15, PPM1F, EIF5B, RPS6KB2, ERBB2, GNPTG, HCN3, NECAB3, SLC5A6, TPR, HSPA5, ZNF142, CCDC57, CPNE7, MEOX2, PWWP2A, ZBTB22, ERAL1, NOSIP,
NRP1, CHRNG, FOXD4L1, SH2D7, ATP5MC1, IFFO2, METTL3, FBXO28, MAP1A, CD4, IGLL5, IRF2BP1, ACAP2, RPS6KA1, PIGW, TNFRSF18, DHFR2, ZNF688, SLFN13, ATP9B, GULP1, SLC25A41, SSTR3, GJB3, COL11A2,
NABP2, FGF21, NPM2, HPGD, EEF1DP1, CCDC85B, BIRC6, TP53BP1, HUWE1, TTC16, TASP1, UBR4, MYO1G, FARP1, SFMBT1, ESYT1, TAS1R2, C1QTNF8, POLR2E, SH2D6, ASB8, SRD5A1, ITK, CDK4, INTS5,
WDR73, PPAN-P2RY11, NUP153, TFAP2B, PFN3, RRAD, COG7, OR11A1, ACACB, ELL2, ZNF618, GPNMB, EXOG, TIA1, PSD2, ILF2, CADPS2, AHCTF1, PITPNM2, SLC6A11, KRTAP1-1, CLEC16A, GCKR, PDS5B, FN1,
SEMA3G, TG, RIC8A, NOXRED1, JUND, TRIM48, RAVER1, SEPTIN12, UQCRC1, PCDHB6, KRTAP4-12, DOK7, KIF13B, MORC2, SLC1A3, WWC2, RIPOR1, SH2D3C, PITPNM1, ZNF596, LRRC47, DCST2, NAGK, MAFB, LTB,
DPP10, GGT6, SACK1D, PLOD1, LRFN4, LOXL2, SIGLEC1, ETF1, PLXNA4, RPF1, GALNT10, BOLL, QRICH2, DNMT3A, BICRA, PSMD2, FHOD1, FOXJ1, EPHA6, SLC12A6, UBOX5, RUNX1T1, ADAMTS13, CKAP5, MX1,
RAD50, TRARG1, ZNF574, TAF6L, INKA2, FKBP10, SOBP, CCDC82, MTTP, MMP25, CDT1, LHX5, FBP2, ENO1, CDKL5, ELP2, DCC, ZNF775, XYLT2, MAP1S, NBEAL2, USH1G, STRIP1, PEX6, LY75,
IGDCC4, AKAP6, XIRP2, SNX33, CDH26, MYSM1, SLC25A44, TP53INP2, MRC2, TM9SF1, GLYCTK, EHBP1L1, ZNF90, ALCAM, ACTR1A, ZSWIM8, AMZ2, SFSWAP, THSD1, B3GNT3, TSHZ2, NT5E, SH3BP4, SUPV3L1, BRD10,
ZBTB3, MEGF9, KPNA4, RTP1, CYP27C1, SMAD7, TRIM71, LAMB2, SRGAP3, TBX21, ORAI3, KANK2, GDPD5, ADGRF2P, RHOT2, MFAP3, CDKAL1, DNAAF4, SEC31A, MYH9, UBR2, TPM4, RBM20, LRRFIP2, USP7,
ZNF543, SERPINC1, EVPL, TNIK, CFAP184, PRR12, RNF216, KAT5, DDX12P, CASKIN1, BRD9, GALNT5, ASGR1, HPRT1, DDN, FHDC1, NANOS3, PDE6A, SF3B1, SRM, FAM177A1, SPTY2D1, SPEF1, RIPK4, HTR3D,
SLAMF6, FER1L5, PRMT3, PFKP, HIVEP2, MUC21, SH2D2A, RYR2, ZNF704, LGALS9, H3-3B, SLC35E2A, ITGAM, PGGT1B, SLC12A3, RBMX, PKD1, PITPNM3, GCLM, RTEL1, PNPLA2, ZNF774, PABPC1, ZSCAN25, ZNF395,
DNAJB12, TPSG1, TFEB, SPTBN1, TUBB, IL11RA, LLGL2, TRIM67, HEXIM1, FOXK1, GNA15, TJP3, KRT85, AKAP8L, FOXJ2, ATP6V0B, ARHGEF2, STOX2, KDM2A, USP53, ATG2A, PTPN14, GPRC5C, USH1C, SP1,
HGF, FRG1, DIPK1C, UTP20, ERBB4, TREH, AFG1L, DHX16, PLXDC1, GPR152, CHST4, DSG1, PRKCQ, ZNF266, GGT1, CMTM1, TBP, FERMT3, DCTN1, SSH2, ISM1, PIWIL2, ABHD17A, PARVA, ACOX1,
RBM47, GPR50, KDM6B, ACTG1, KCNH5, WDR74, SYAP1, ITGB2, ZMPSTE24, KLHL17, U2SURP, ZC3H18, B3GNT7, ESPL1, CENPO, SPAG9, ALPK3, R3HDM2, ARAP2, NEIL1, MUC19, KDM7A, BCAM, AURKB, PIAS4,
ARHGAP20, TNIP1, ANKRD12, OR5M9, NMT1, COLGALT1, XRRA1, KDM4D, HAP1, PIK3C2B, KRT39, CNTN2, PXMP4, SWAP70, MUS81, VILL, ESPN, EMILIN2, AMBRA1, NARF, MAGEE2, BECN1, RFX3, ABCF2, SHMT2,
SYNCRIP, PCDH11X, RILPL2, NEU2, SIGLEC10, SPDYE3, TRIM63, ADAMTS9, TXLNB, SEL1L2, P4HB, GRM7, NAV2, NMBR, ADRA1B, RASSF7, CDON, FREM2, OR2W3, COL6A6, HMG20B, STMN3, PLCH1, CSF2, UCKL1,
ABCB4, CYP4F11, HPX, CCDC92, CDC34, UPK1A, ARHGAP30, DIPK1B, N4BP2, HYAL4, DHRS4, RELB, TRRAP, NGFR, UGT1A1, LMF1, SEMA4G, CCAR2, OSBPL11, AOX1, ALPP, AP1B1, FNDC3B, KCNH3, KRIT1,
CLDN22, NKX2-5, KANK1, NIPA2, CCDC88B, RASAL1, SLF1, MAGED1, ANKS1B, FAM199X, MGA, LAMA4, P2RX1, CMYA5, POLRMT, AFG2B, FBXW10, IMPDH1, THSD4, ZNF771, POC5, CCDC86, BDP1, HDAC6, EBNA1BP2,
DAAM1, FNDC8, NINJ2, LRP3, FMNL1, FASTKD1, EGFLAM, LTF, SCRN2, GPATCH2, PSD3, ZNF418, PM20D1, HSPA1A, STRN3, PLEKHA1, PLXND1, RP1, NSD2, GCNA, LRRC4, ERCC4, TRDN, UBAP2L, DYNC2H1,
MGAT4B, ROCK1, PDE10A, FUBP3, IL25, SYCP3, SMCHD1, VRTN, SARM1, SEBOX, LBX2, TBKBP1, RIOX2, SFI1, IKBIP, TMOD4, UNC45B, XIRP1, DENND3, NLK, ANKRD39, PDE9A, NXPE4, NAT9, CA11,
ASPH, OR2T3, HOXA13, GJB4, SLC4A3, CDH3, MYBBP1A, SYT15, TBC1D10C, CRTC2, SLC32A1, SLC22A24, HNRNPUL2, APPL2, UROC1, GAMT, LTA, ZNF230, PPP3CA, UBXN11, RELN, GPANK1, CXCL12, BAZ2A, KCNK5,
CPSF7, ARPP21, EWSR1, NECTIN4, F13A1, PGLYRP4, CEACAM4, ZNF207, PEX1, CNTN1, LAMC2, ABCA10, THOP1, ADSS1, KLK12, POGLUT2, CNN1, BAG6, TMEM39B, DPY19L3, CNKSR1, RAD51AP1, DCAF5, RAI1, SLFNL1,
LRFN3, ARHGEF10L, IFNAR2, ZDHHC2, GSC2, ETFB, RAB3C, FMNL3, GPR137, CREB3L4, AGER, SYNE1, CPA4, ABCA7, MCHR1, GRAP2, APEH, TESMIN, TRPM5, FRY, PIGU, FGR, MAFG, DCST1, SPON1,
RAB40B, TONSL, CES4A, TMED4, OR2L1P, SLC2A4, CSNK1D, PRKACG, ZNF747, ZNF606, FAM117A, DSN1, MVD, ITFG2, SRSF11, ZNF784, TCP1, CHRNB1, TIAM2, BUD13, ELMO3, SP3, MED25, KCNG4, PLEKHG2,
KIF26B, PRDM9, CHD4, SYTL1, SLC18A1, WDR70, MCM6, IQCH, ZNF74, RHBDF2, EEF2K, KCNQ2, CC2D1A, MYO7B, YBX1, AAMP, NFKBID, ZNF629, OR2A12, ZGLP1, ATXN3, SSR2, PIDD1, KIF17, AFF3,
C20orf204, YWHAE, CCDC27, FLNA, STK36, C8B

Gene list: CTV-1
disease: leukemia, acute myeloid (Cell Line Ontology, CLO_0002638)
